Organism: Mus musculus (genes given as human orthologs)
Source: Harmonizome dataset MPO Gene-Phenotype Associations
Set type: phenotype
Association: gene-phenotype associations from phenotyping studies of knockout mice
Measurement: association by various assays depending on phenotype

Genes (8):
PAX3 TBX3 FGF10 LEF1 MSX2 FGFR2 LRP4 GLI3

Set: abnormal mammary gland embryonic development
aberration in the differentiation of the mammary gland during early embryogenesis (Mammalian Phenotype Ontology, MP_0004135)
Link: http://www.informatics.jax.org/searches/Phat.cgi?id=MP:0004135
